microRNA set: RNA polymerase II proximal promoter sequence-specific DNA binding
Species: Mus musculus
Database: miEAA, miRPathDB GO Molecular function mature

microRNAs (5):
mmu-miR-135a-5p, mmu-miR-135b-5p, mmu-miR-2861, mmu-miR-369-5p, mmu-miR-713
